Structure: ABalapaappa
Species: Caenorhabditis elegans
Database: Alliance of Genome Resources curated wild-type expression
Description: embryonic cell
Identifier: WBbt:0006196
Parent terms: is a embryonic cell

Genes expressed here (2):
- egl-18 (Putative transcription factor egl-18): (Nematoda Life Stage, in situ reporter) PMID:11532911
- elt-6 (Transcription factor elt-6): (Nematoda Life Stage, in situ reporter) PMID:11532911
